ZBTB16
Homo sapiens, miEAA, NPInter mature

microRNAs (30):
- hsa-miR-3666
- hsa-miR-200b-3p
- hsa-miR-217-5p
- hsa-miR-1297
- hsa-miR-98-5p
- hsa-miR-769-3p
- hsa-miR-374c-5p
- hsa-miR-655-3p
- hsa-miR-379-3p
- hsa-miR-4458
- hsa-miR-301a-3p
- hsa-miR-593-3p
- hsa-miR-26a-2-3p
- hsa-miR-130b-3p
- hsa-miR-26b-3p
- hsa-miR-429
- hsa-miR-370-3p
- hsa-miR-6807-3p
- hsa-miR-218-1-3p
- hsa-miR-130a-3p
- hsa-miR-450b-3p
- hsa-miR-454-3p
- hsa-miR-4500
- hsa-miR-200c-3p
- hsa-miR-3529-5p
- hsa-miR-760
- hsa-miR-2115-3p
- hsa-miR-4465
- hsa-miR-4295
- hsa-miR-301b-3p
